# ZNF691 (zinc finger protein 691)

Organism: Homo sapiens
Source: ChEA3 tissue library, hematopoietic
Content: genes co-expressed with the factor in samples of this tissue

Co-expressed genes (300):
RP11-146F11.4, COX5BP7, FCF1P8, UQCRFS1P3, RPL7L1P13, YWHAEP4, CYCSP49, KB-1396H2.2, BRDTP1, GALK2, MTCO1P48, NIFKP9, MTX2, ARMC7, MT1XP1, RAF1P1, PTCHD3P2, ANKRD34A, SPATA8, AC008746.10, RP1-290I10.2, AC004006.2, TMEM256P1, UCP1, TAAR8,
RP11-402G3.6, AC254560.1, ARHGAP11B, SLC20A1P3, DNAJC1, PTK7, RP11-553D4.2, GS1-531I17.3, RP11-478B9.3, CAPSL, CHRNB2, CTC-370J7.1, RP11-185O21.1, SLC24A5, RP11-346J10.2, TRBV7-6, AC254788.1, C1QTNF12, RPA4, RP11-514O12.4, KB-67B5.12, RP11-57C19.6, SPRYD7, ASB7, RP1-281H8.3,
WDR86, E4F1, AC073069.2, GABRR3, RP11-697H9.5, C1orf159, STXBP4, RPL36AP29, GALNT14, XXBAC-BPG541D20.6, NHLRC2, PPP2R2D, RP5-905H7.7, RPL23AP86, OCLN, MTND4P13, XXBAC-BCX360G3.2, XXBAC-BPG554J19.2, RP1-272E8.1, TRIM60P18, TUBB3P1, DGUOK, AGGF1P9, SDR16C5, AC006033.22,
MBIP, STX8P1, RHOBTB1, EBLN2, RP11-963H1.1, RP5-972B16.2, PRR18, ZNF660, CGB1, RPL39P18, ALG2, PYY, NUDCD3, COMTD1, MAPK6P2, SEC61B, CBX3P1, ZNF446, INCA1, SEC24A, TCTN3, GS1-44D20.1, KIF20B, AC006461.2, RP11-2J18.1,
RP11-528A4.3, RP11-397G5.2, CTD-2538A21.1, CENPP, SUMO2P16, RP13-150K15.1, TIMM17A, AC159540.14, POM121, SELL, HMGN5, SNRNP25, RP11-1259L22.2, RP11-586E1.1, HMGN2P23, HMGB1, SMARCE1P5, SNTA1, RBM34, KCNH1, YPEL5P2, PSMB1, HNRNPA1P68, LHX4, RP11-211G3.2,
RP11-297L17.6, RAD51L3-RFFL, CCDC138, MRPL49, RP11-730A19.7, TIGAR, RP11-156G14.6, EIF3EP1, PMS2P9, CCL11, DNAJB7, DYNLT5, ATG9A, POMGNT2, GRM8, RPS20P24, HINT2, RP11-140C5.3, NCAPH, HNRNPA3P7, REXO4, PAM, POLR1E, BHMT2, MTND1P15,
RNF2, TMSB15B, BIRC5, NBPF5P, GS1-124K5.12, HMGN2P21, RP11-384K6.6, RPL23AP55, USP36, MRPS9, RP11-490K7.4, ERAP2, PSG10P, RPL23AP18, RP11-175P13.3, OR52N2, KIF28P, CEP83, SPHKAP, C6orf58, FXYD7, HHEX, RPL21P44, RPLP1P6, AC004980.7,
FEN1, NPPB, ARHGAP23P1, POP7, TRMT2A, CRYZ, ZNF738, RPSAP44, ADH5, RP11-147I3.1, STX18, EEF1B2P4, RP11-546B8.5, SESTD1, APOL2, SGO1, DUX4L47, RP11-490D19.8, CTBS, ADAMTS9, MTND4LP1, AC019129.1, ANXA9, RP11-419C5.2, OSCP1,
ARHGEF17, IL2RG, CTD-2161E19.1, PIN4, HNRNPA1P41, RPS23P2, PSMG1, CNN2P1, RP11-123M21.2, RP11-555K12.1, AC007365.4, RANP4, FANCG, CYP4Z1, SDF2L1, DCAF4L2, RP11-510I6.2, USP12, DIABLO, NDUFAF7, MYBBP1A, YWHAZP6, TDG, ATF2, RP11-214N16.2,
CDYL2, ARAF, AQP4, SSB, C8orf89, BUB1B-PAK6, RP11-815J4.7, SCOC, RP11-23B7.4, RP11-347H15.3, PHF5A, PFKFB2, RPL39P26, B3GALT1, TMEM143, GLB1, DENND10, ADSS2, PRDM4, IGHJ1, NACAP8, CENPO, RP11-533F5.2, RP11-793I11.1, CORO2B,
MAP1A, RP3-347M6.2, MTX1, ASPN, U2SURP, OR7E162P, TOR1AIP1, ZNF254, PRDX3, NAP1L4, PEMT, COQ9, ZBED4, PRPF40A, EIF4E2, CYP20A1, MPHOSPH9, RP11-305B6.1, MAGED2, CTC-487M23.8, RPL21P126, DGKH, TAX1BP1, ELOCP28, SLC25A17,
ARHGAP30, CLDND1, NPHP3-ACAD11, MGAT5, HMGN2P11, MIS18A, ARF5, GABBR1, NAXD, DNA2, POFUT2, ADCY10P1, MYO18A, NAA20, RANGRF, RAD50, FDPSP8, DIP2B, NIFKP4, PNPLA5, NAPRT, NR1D2, RFC2, EXOC6B, INTS12
